# Mast-Cell Activation without Degranulation through IL33/IL1RL1 Signaling

Organism: Homo sapiens
Source: Enrichr library Elsevier Pathway Collection
Set type: genes taking part in a curated pathway
Resource: http://www.transgene.ru/disease-pathways/

Genes (14):
MAP2K6 IRAK4 MAPK14 IL13 NFKBIA MAP2K3 IL33 MAP3K1 MAP3K5 IRAK1 MYD88 IL33R MAP3K7 TRAF6
